Organism: Caenorhabditis elegans
Source: TransmiR v3, ChIP-seq

Level 1: binding at a predicted promoter (76):
cel-mir-1829c cel-mir-265 cel-mir-233 cel-mir-52 cel-mir-53 cel-mir-4920 cel-mir-67 cel-mir-2211 cel-mir-8190 cel-mir-790 cel-mir-2216 cel-mir-243 cel-mir-1828 cel-mir-8205 cel-mir-5595 cel-mir-82 cel-mir-5549 cel-mir-57 cel-mir-43 cel-mir-48 cel-mir-50 cel-mir-75 cel-mir-356a cel-mir-83 cel-mir-8206
cel-mir-4812 cel-mir-799 cel-mir-80 cel-mir-1830 cel-mir-1829a cel-mir-8211 cel-mir-355 cel-mir-5552 cel-mir-800 cel-mir-86 cel-mir-254 cel-mir-1829b cel-mir-46 cel-mir-5545 cel-mir-1832a cel-mir-273 cel-mir-230 cel-mir-791 cel-mir-8186-1 cel-mir-4929 cel-mir-4934 cel-mir-1824 cel-mir-4933 cel-mir-245 cel-mir-239a
cel-mir-8192 cel-mir-8210 cel-mir-60 cel-mir-788 cel-mir-5550 cel-mir-55b cel-mir-8197 cel-mir-2 cel-mir-4938 cel-mir-8208 cel-mir-231 cel-mir-4937 cel-mir-249 cel-mir-237 cel-mir-5592-2 cel-mir-354 cel-mir-71 cel-mir-246 cel-mir-2953 cel-mir-58a cel-lin-4 cel-mir-4927 cel-mir-269 cel-mir-8207 cel-mir-42
cel-mir-51

Level 2: binding at a promoter supported by high-throughput data (35):
- cel-mir-229
- cel-mir-61
- cel-mir-39
- cel-mir-79
- cel-mir-45
- cel-mir-238
- cel-mir-36
- cel-mir-40
- cel-mir-35
- cel-let-7
- cel-mir-241
- cel-mir-392
- cel-mir-37
- cel-mir-235
- cel-mir-44
- cel-mir-74
- cel-mir-65
- cel-mir-8186-2
- cel-mir-232
- cel-mir-244
- cel-mir-8204
- cel-mir-54
- cel-mir-64
- cel-mir-73
- cel-mir-55
- cel-mir-250
- cel-mir-47
- cel-mir-56
- cel-mir-228
- cel-mir-41
- cel-mir-2215
- cel-mir-38
- cel-mir-66
- cel-mir-5547
- cel-mir-5551

Transcription factor: blmp-1 (B lymphocyte-induced maturation protein 1 homolog)
